# male gonad development (GO:0008584)

Organism: Caenorhabditis elegans
Source: WormEnrichr library GO Biological Process GeneRIF
Set type: genes linked to the term through PubMed papers that mention both

Genes (30):
ani-2, bar-1, cacn-1, car-1, cgh-1, cpb-3, daz-1, dsh-2, egl-13, egl-5, egrh-1, gck-3, him-8, hlh-2, let-2, mett-10, mig-15, mig-17, mig-38, mig-5, nck-1, nhr-25, nid-1, rrf-1, smc-3,
spe-8, sup-37, try-5, vbh-1, vpr-1
